Organism: Arabidopsis thaliana
Source: Plant Cistrome DAP-seq (O'Malley et al. 2016) (part 2 of 2)
Assay: DAP-seq on PCR-amplified, unmethylated leaf genomic DNA
Peaks: 14322
Target rule: peak summit from 1,000 bp upstream to 200 bp downstream of the gene start

Genes with a peak near their start, continued:
LOX6, AT3G45950, AT5G06220, AT5G14390, AT3G56250, AT4G11355, SARD1, AT5G61820, AT3G01360, PP2-A13, AT2G17500, RPT1A, AE7, UGT73C2, AT3G53830, ACL5, FOLB2, AT1G55220, CORI3, SS1, FKBP13, AT3G22660, AT5G10620, CYP71B14, FAF1,
PEPC1, AT1G18780, AT2G28671, AT1G75000, AT5G62420, CKA2, AT5G05400, PHYLLO, PUM19, AT3G15251, AAT, AT4G22470, NAC102, AT5G55580, AT2G37750, AT4G16447, AT2G34740, EXPA9, U1A, AT3G46390, EMB2754, AT1G09510, ABCA7, AT4G39590, AT1G63880,
AT5G65820, AT1G59790, MYB61, AT5G18330, AT3G07510, APG5, AT5G40490, AT2G39782, AT3G23620, RPN8A, AT1G16810, AT5G46920, ACLA-3, AT1G29020, AXR3, HISN5B, AT3G22690, FAD2, AT1G11340, AT1G23440, AT5G66740, AT2G24020, AT5G20840, AT3G59390, AT2G39170,
LSM2, AT2G03740, AT2G16955, UMAMIT2, DHAR2, AT1G71170, AT2G27720, PUP6, AT5G22210, AT4G02190, TEL2, AT5G45740, AT1G52615, AT2G45135, XYP1, AT1G04990, PLPB, AT5G01800, AT3G20640, RPB5E, AT1G27520, AT1G21738, AT5G49990, AIG2L, ST2B,
AT5G53930, AT1G76570, HVT1, AT3G06480, AT1G26660, AT5G59660, AT3G25190, AT5G21910, ELP, AT2G19210, HGO, GBF3, AT2G36770, APG8A, NUDT12, IRT3, AT1G52680, NUDT7, AT5G10650, AT1G30170, AT5G26110, AT1G01230, ROPGEF6, PDF1.2c, AT1G62870,
AIB, LPA3, NQR, AT1G22110, AT1G43630, MIR850, SAD2, AT1G69150, AT5G17000, AT5G55400, CPI1, ATG8B, AT4G28920, AT1G20100, AT3G20820, AT3G24516, PRS, ALD1, RP1, UGD2, AT5G59960, AT2G16890, AT1G32337, GLR2.4, AT3G05180,
AT5G19151, EIF3K, ATRER1A, MYB106, GUT1, AT4G12580, RBL4, sks9, AT1G68500, AT5G66340, AT3G24518, AT4G17900, AT2G21510, GH9B16, CYP89A5, AT4G22380, AT4G14103, ALF4, AT3G21600, HYR1, AT1G12064, AT2G16676, SLK2, AT3G45510, AT2G09970,
EMB2083, AT1G79710, AT1G19230, AT5G11400, AT5G01710, AT5G45790, CIPK15, AT5G11870, AT5G25840, ABCG25, IMK2, PATL1, AT2G21040, CYP79F1, AT3G08780, XERO1, AT3G21140, NCBP, BIP2, AT1G59630, CKX5, LEA7, MRL7, AT3G03100, AT5G03905,
APR3, AT2G32200, AT4G23050, PEX1, EXO70H3, AT5G60250, IREG1, AT1G50470, ROD1, AT5G44330, NP3, RPN13, AT2G48130, AT1G10020, AT1G80950, AT3G03170, AT2G01580, AT4G33040, AT3G51270, AT5G40290, AT4G09587, OASB, AT5G07600, CKS, AT4G14622,
OTLD1, AT2G39870, AT1G67820, SYP81, AT1G53360, AT1G17345, AT1G02370, SIK1, AT5G10110, AT5G64552, ASP3, AT2G28080, DER1, VHP2;2, AT2G45290, CP33, WAKL2, LPAT5, AT1G18871, AT5G53045, AT4G35610, AT5G04500, AT1G16500, FLC, RAV2,
AMT2, MIOX1, MC4, PNT1, AT2G41190, AT2G39390, HSFA8, SESA5, EDA31, ALIS5, CIPK1, AT1G80120, AT1G65130, AT5G28820, AT1G69800, AT1G24530, AT2G44020, AT5G18650, CYP705A20, NUDT18, NAC012, EMS1, AT5G28052, AT3G58080, AT3G55570,
AT3G45820, AT5G38000, AT5G66780, AT1G56040, AT5G51150, AT5G16140, AT5G24480, AT4G12100, AT5G01880, AT4G21520, AT5G64170, AT3G26100, ASIL2, AT1G12100, AT3G02832, AT1G03670, AT1G74390, KNAT3, AT4G30330, AT5G38910, AT4G03450, AT5G48690, AT5G35526, AT2G22030, AT3G22570,
AT1G03140, AT2G19180, AT4G22592, AT1G72125, AT5G02025, KUOX1, AT3G26670, ZYP1b, RAS1, CSLC6, GSTL1, AT5G37690, AT3G50337, GRP20, AT2G41020, AT5G66050, AT5G35732, MYB22, AT3G15180, CRK36, AT5G25102, AT1G50603, AT5G05840, TDF1, AT3G60480,
GL3, eIF4E3, AT5G44080, XTH6, RTNLB13, AT1G07870, CYP79C1, AT2G36950, AT4G14695, AT4G33150, CYCD1;1, bZIP52, GLN1;5, AT5G66270, IAA9, AT1G02350, HBT, PUM18, MDP40, AT3G26782, HB31, AT1G62935, AT3G62710, AT4G12290, AT1G74140,
AGC2-1, AtkdsA1, ZAR1, AT5G05720, EBS1, AT1G63240, AT4G29960, AT4G21705, AT4G26710, ABCI19, AT5G02090, CW7, AT5G56190, AT1G17310, TPR6, AT5G01030, AT1G67238, AT5G67488, AT1G73885, HEC1, AT4G01810, SNOR37-2, AT1G34500, NADK1, LOV1,
CKX7, AT2G44800, FIM1, AT3G01310, LHB1B1, CENP-C, AT3G51265, AT2G37810, AT4G38980, DAA1, AT3G06280, AT1G64130, AT5G01790, AT5G17847, AT2G29820, AT5G14730, TBL27, AT1G21680, AT5G25585, AT1G27090, AT2G37240, AT5G07860, AT1G09660, EXO70H7, MIR774a,
PAL3, AT3G13930, AT1G25400, AT3G21460, AT1G48750, NAC105, AT3G06870, AT1G20500, AT3G29240, AT5G63290, AT2G44370, HBP5, FDM2, AT1G60130, AT1G01840, AT5G40630, AT3G06520, AT3G28530, RFL1, AAE14, BBX8, REN1, BZIP49, 5PTase12, AT1G70950,
AT1G18335, YUC8, AT2G23230, GUN1, AT2G17920, AT1G09645, AT2G46630, CYP712A1, AT5G44569, CNX7, AT5G18200, AT1G66450, DMC1, AT2G36030, AT4G33540, AT2G17043, AT3G13310, AT2G36261, RABC2A, AT5G17090, AT2G04830, BSK11, AT3G22030, AT4G22230, UPF3,
ERS, AT1G54220, AT1G72200, AT1G20230, AT4G12115, ACS11, AT4G10925, AT2G27660, BBX28, CSLD1, AT1G51480, LCB1, TPR1, GC5, AT5G46874, AT2G40400, AT1G26900, SPDS3, CYP72A13, LSU4, TGA7, FRO7, HB32, AT3G53402, PMSR2,
URE, AMY3, ARI3, AT1G73980, AT3G02340, PPC1, AT1G53025, DGK2, ATS9, HA7, AT2G21920, AT5G51280, AT1G68300, AT1G13160, CYP709B2, AT3G58830, AACT1, AT5G11990, AT3G47170, AT3G49840, AT2G44600, AT5G22070, UGT73B5, AT4G32140, AT3G04130,
UGT75B1, AT4G33930, LHY, AT5G09370, AT4G33905, AT1G72820, RTFL17, AT5G18430, SWC2, AT4G28420, AT2G20170, SOL1, RHS8, AT1G51560, AT4G27900, PDE340, AT4G19130, RCA, AT1G25550, CSLA14, CYP86C4, AT2G10450, SUVH1, SPL11, AT3G11690,
AT2G18240, AT1G34340, SFH12, AT3G16280, AGO1, AT4G00893, AT4G37409, AT5G46130, APS3, AT1G78230, AT1G21050, PSK2, AT5G52220, HCF109, NHO1, MFDX2, AT1G64010, SDD1, UMAMIT32, PAO2, AT3G04970, AT3G20898, AT3G60490, AT4G16140, AT2G37840,
EMB3136, AT5G07870, AT2G33640, AT4G13840, AT3G21215, YSL5, AT4G10680, AT3G43430, AT4G39570, AT5G49860, AT2G43480, CSTF77, DGK6, AT2G24250, AT1G44000, GPX6, AT4G38410, ACR6, AT1G80555, FSD1, AT2G39000, SWEETIE, ATBCAT-5, PAR2, AT1G17615,
GRI, AT1G12451, AT4G20210, AT1G72120, THFS, AT5G45660, AT1G29640, AT3G45955, UBC32, ZIGA4, HAT3, NIP1;2, CLE25, PRA1.E, AT1G65032, AT3G10680, AT4G00910, AT2G46375, AT2G46495, AT3G17550, AT1G18270, TCP15, AT3G14710, RPA2, FAD6,
CYCT1;2, STV1, AT5G55100, AT3G17380, AT5G32440, AT1G20135, AT2G39400, AT5G54210, ETFQO, AT1G64370, ATP3, AT5G49950, AT4G14145, PUP10, AT3G42786, SAMTL, AT1G11300, AT5G41850, AT2G22180, EXL3, CRK41, AT2G27330, NRT2:1, GATA19, BBX32,
AT3G51940, CXIP4, AT3G45560, AT2G46995, AT3G25660, TRM25, AT3G60510, DWF5, HIS1-3, NOGC1, AT5G64400, AT4G29548, AT3G26935, AT2G17710, AT2G38900, AT3G16117, HSP17.6A, AT1G27690, AT5G44410, PKT3, AT3G42150, ERF110, DAC, MRE11, ATSAC1B,
PUB14, AT4G32480, AT1G76460, AT3G08600, AT5G66520, RMA1, AT5G02160, AT3G60790, PMAT1, Y14, CYP81D11, DML1, CDSP32, AT1G11920, AT2G24320, ATS2, GH3.3, AT3G18815, AT4G15475, AT1G52415, TCL2, FLA10, DFO, TCP4, AT5G11700,
AT3G51710, AT1G70380, AT3G50850, AT5G19840, PAP16, AT5G66985, AT2G34380, AT4G08270, TGG1, AT1G71070, AT3G03550, MIR157d, OTP87, AT1G24060, AT4G16260, AT5G24820, AT1G31720, AT1G19240, ZIP9, AT3G30390, AT3G09550, AT4G30400, GCN2, WNK6, BRXL1,
AT4G07965, AT1G20270, INT4, GAMMA-H2AX, AT5G48240, AT5G04060, AT4G00170, AT3G61960, ZIP6, TTL3, AT3G49420, AT5G19090, AAP7, AT1G20420, SAH7, PETE1, AT1G30020, UGT73B3, AT1G24130, ATMRK1, AT2G43018, AT1G52325, MIR158b, HGL1, AT1G11360,
AT5G27830, AT3G01930, AT1G52855, BZIP27, AT4G14100, AT3G19530, UBC9, AT2G47210, AT4G32290, OCT4, GRX480, CWINV5, AT1G04850, CUC1, ADR1-L3, HEB1, AT5G01542, AT5G53240, TDT, AT3G47370, AT1G53660, AT1G04910, AT4G29850, UCP3, AT5G21940,
AT2G01023, RPS15AD, AT2G44070, AT4G17680, UGT74E2, MRPL11, IQD5, AT3G15940, AT3G51700, AT1G21510, AT5G62998, AT1G69350, AT5G26070, PGLCT, AT5G52140, PDF1.2, GolS1, AT3G26360, AT5G24940, AT1G61200, AT2G22145, ABC4, AT1G78280, PBC2, AT1G21070,
SYP121, AT3G17640, AT1G80910, AT2G36090, PID, AT3G57785, AT1G62420, AT5G25070, LUG, IQD12, PYL7, AT4G38280, AT1G21350, ELC, AT3G20555, AT4G00670, CTF7, AT4G37480, AT3G56600, AT4G04730, AT3G61980, HB-7, AT4G21310, AT4G15660, RIBA2,
AT1G74730, AT5G52780, AT3G62360, AT3G46470, AT1G64050, MGH3, AT3G22560, AT5G18790, AT2G01640, PCME, AT5G57210, AT2G31945, AT2G38840, GT13, AT3G13227, AT1G18773, GSTZ1, AT2G41610, EDR1, CALS1, AT5G58840, AT1G52180, AT1G35516, PRN, AT2G01600,
AT4G11940, TET14, AT1G11060, SDG21, EMB2453, AGT3, AT1G69485, CRR22, AT1G63590, AT1G73430, AT1G53620, AT1G01910, AT4G32380, AT3G50710, PSBQ-2, AT2G46160, AT1G21610, AT2G37470, AT4G36515, CNX1, TIC21, ATPXG2, AT5G28237, AT5G15500, MIR156g,
AT4G14930, AT5G06970, ECHID, AT5G55840, AT2G27700, AT4G26630, AT5G59990, AT4G14600, MYB6, AT1G31150, AT2G01740, MIOX4, AT1G22810, SIP1, AT3G54190, AT5G55670, AT1G75160, SPT42, TPS7, AT1G18770, AT1G03982, ABCG22, AT1G15370, AT2G33550, AT5G66675,
AT5G25280, CPK30, ELP2, MBD12, XRCC2, TYRDC, PRR7, AT4G12700, AT5G55045, AT1G27150, AT5G23650, MIR172b, AT4G22960, PRP2, STP9, AT1G36745, BI1, AT4G20920, AT2G28105, AT2G33440, RLP1, GRF8, AT1G15970, AT3G55540, ENDO5,
AT2G35450, AT1G50980, AGY1, FUT4, AT5G17073, MCCA, MIR419, HO4, AT5G47890, OPT2, AT2G18740, AT2G19410, AT1G63860, PUB29, AT5G53490, AT3G31068, MYB12, AT2G36200, AT1G12663, AT1G13410, AT4G08630, ARI11, NAC061, AT3G12290, AT1G21830,
AT2G42780, LURP1, CFM2, AT1G30730, MGT7, AT5G19940, AT1G52600, AT4G21170, AT2G28970, AT1G33430, AT1G77810, WOX1, AT3G46960, AT3G24180, EDA8, AT3G23700, AT4G16060, AL5, DPMS3, AT1G22600, AT5G07090, AT2G03350, SAL1, AT1G05860, IQD27,
SYP43, AT4G29570, AT3G53330, AT1G03700, SBP3, ACD32.1, AT3G17675, IAA5, AT3G21590, AT2G40530, EMB269, AT1G53550, AT5G26260, AT1G48820, RPL3P, CSLA11, RBOHB, BBX27, AT2G18370, PLC4, CYP89A6, GEA6, AT3G58290, AT1G06070, AT2G24696,
GulLO3, AT3G17920, AT1G51210, AT2G08986, AT5G58480, OTP81, AT2G34585, AT1G14910, AT1G71210, ENODL7, RNS3, AT5G46020, AT2G33435, AT5G37760, FEY, HDA9, AT3G63233, AT2G46810, bHLH39, TAF11b, HOS10, MSS1, NRP2, AT2G05320, AT1G21740,
AT1G03743, AT2G04420, AT5G01070, AT1G04501, EMB2771, CHX9, KU80, AT2G42920, EME1B, AT1G19650, MUR1, AT5G07475, CESA1, UBQ13, AT3G62860, IQD23, AT3G19520, AT1G26200, AT1G11480, AT4G29610, AT1G62850, ABCG40, AT4G16920, AT3G05155, AT2G31690,
ARA12, AT5G59080, AT1G10610, AT1G13670, AT1G16870, AT1G10385, AT4G33980, MIR404, AT3G19895, AT1G22480, AT3G42160, TRFL5, TAC1, AT3G62320, SK15, AT5G57650, CCMH, AT5G64730, AT2G14247, AT5G20950, AT3G04310, UMAMIT27, AT4G01671, ULT1, AT5G14530,
AGL71, AT1G05740, AT2G24140, AT3G02400, VTC2, CEJ1, AT5G49400, AT3G57570, AT1G16940, RPL10B, PIPK10, TPS1, AT2G45910, CYP72A15, AT3G02390, AMT1;5, AT3G59765, CRR42, MEE53, WRKY70, AT5G58420, WOX12, CPR5, AT3G61723, AT2G33490,
AT4G39300, Plsp2A, RALFL32, ADK, AT5G53110, AT1G50732, AT3G28590, AT1G71840, AT1G53540, SOT7, AT4G31330, KAT5, ASG3, KUP3, AT2G43610, RPT5A, XRN4, CIPK25, AT1G67105, AT1G06860, AT4G36210, CP1, AT5G54320, LEA, AT3G45390,
AT1G73390, AT1G52342, AT3G48480, PRP40A, AT4G25620, PIRL6, AT5G22794, HB28, FHY1, QWRF2, AT5G61190, SUVH6, AT1G72490, AT3G50370, AT2G01630, ERF2, AT5G53380, AT5G22140, ROH1, AT2G41790, AT3G20340, CRT1a, AT1G79910, LCR59, PRR9,
AT5G19890, AT1G55590, CPFTSY, PRR1, AT1G50450, AT5G45230, AT1G65270, PNG1, FHL, AT2G10260, AT4G09150, AT3G51000, UGT73B2, ABCC11, AT5G07570, ALKBH2, SSP5, ETR1, AT5G13900, AT5G58400, PDIL1-6, MGDC, DET3, AT5G47590, AT2G45820,
AT4G24530, EMB2766, AT3G60290, AT1G79170, AT4G19550, AT3G62650, AT4G23103, AT1G08210, AT3G04830, AT4G13010, AT3G58320, AT5G22160, AT3G24580, AT5G18740, AT1G34580, AT3G02430, AT2G33260, AT2G18490, AT5G65910, AT1G72850, AT1G19660, AT1G70420, OVA1, ATDAD1, AT5G19095,
AT3G17490, AT1G68862, AT1G74300, AT5G47190, RPS2, UMAMIT3, HSP21, AT4G25330, AT2G25737, AT1G14500, SVR3, AT5G02000, HUA1, AT4G22870, TBL22, AT3G59910, AT1G53120, AT4G01040, AT2G43210, AT3G04820, PIN5, AT1G28250, AT1G06980, AT1G09820, CCR2,
ZIP4, AT2G22820, MYB43, MIR405a, AT5G16110, SEP2, AT2G24040, AT2G38646, AT5G47460, SK16, AT5G14580, PUP11, AT3G11385, AT2G46360, AT3G24929, AT3G58260, AT4G20450, AT1G77020, AT5G62820, AT5G15520, AT4G25180, UXS3, UBA1, AT4G35170, AT4G22030,
PRK, AT1G32172, RLP25, AT1G77220, AT3G22160, Cand6, AT2G01300, AT2G41130, TRFL8, GLR1.3, PRPL28, AT5G01570, AT4G17200, AT1G01073, AT5G52750, RGLG3, AT3G51200, SCRL23, THO7, AT4G02450, PHO2, AT1G29120, AT5G35695, AT1G30580, PRK1,
AT5G09560, AT5G57100, AT3G15670, AT4G00905, GATA6, ATHAL3B, AT5G03050, AT5G53420, MKK8, AT2G27420, AT5G51880, AT3G19080, AT2G18360, AT1G61970, RPA70C, ERF10, SPX1, AT2G15320, AT3G24230, PRA1.A3, LINC4, AT1G68430, VAG2, AT4G30500, AT2G42150,
RAD9, AT5G66660, AT2G20620, PEN3, AT4G34150, AT5G65650, AT3G13940, AT2G41451, AT1G08670, AT3G26050, AT3G18930, EIP9, AT5G51830, PCC1, PYRB, AT1G22080, LIL3:2, AT3G18120, PTAC3, AT5G62770, VAMP725, ABCC13, AT3G06220, AT5G10080, RLP36,
GALS3, CLE42, AT2G35830, AT1G20490, AT5G66330, AT1G45229, GSTU7, AT2G39430, AT2G20270, HINT 2, CP12-3, AT1G03270, AT1G21326, GA2, AT3G26470, A/N-InvA, AT4G26810, AT2G31432, AT3G07215, AT4G11985, BZIP53, AT5G42840, iPGAM2, AT3G21781, AGD5,
RABA4a, CDF3, AT4G36840, AT4G00005, AT2G44030, CYP76C1, AT1G12050, AT2G09990, AT2G17360, AT3G24060, RH1, CSLB02, AT5G02505, GLU2, BAG2, AT5G67200, LBD39, AT3G10210, AT5G63063, AT3G19400, RPK1, AT2G37780, ARA4, MYB21, AT2G28720,
AT3G59710, AT1G75280, AT2G35637, AT1G06265, AT3G17950, AT1G56145, AT1G74050, AT5G65540, MAPKKK18, ALPHA-VPE, AT1G32600, AT2G18735, AT1G01710, AT4G20220, AT1G26450, LHCB4.3, KAI2, AT1G67365, AT1G72030, SULTR3;1, bHLH071, AT2G31290, SRP3, HB16, AT2G20360,
AT4G06701, SPS2F, AT5G26160, AT2G42030, AT5G60800, AT1G72100, RTM2, ACX2, AT3G49140, AT5G19170, AT1G12423, AT5G15220, SWI2, TSF, AT5G63120, CAT5, AT4G33100, COR413IM1, AT1G65220, SKIP6, MAN7, ACR12, AT2G24592, ECA4, NPG1,
AT4G25040, AT3G11800, AT3G09020, AT5G10010, AT1G02040, GAMMA CA3, AT2G41870, AT1G03990, AT3G53080, AT5G19950, AT1G70740, AT1G72020, AT1G05805, AT5G40830, AT5G04347, AT1G06610, ATATH8, AT3G55690, MIR396b, HD2B, AT5G07940, ABO6, MES5, NOXY2, AT5G35450,
AT2G47630, AT5G60350, AT2G28730, AT3G07150, AOX2, AT5G04270, AT1G03920, AT5G62620, BGLU4, PrfB3, AT3G22770, AT4G34695, WR3, RAC2, BXL3, CYP702A2, AT2G34350, SCP2, AT4G28405, AT1G46554, AT4G38140, CYP91A2, AT4G32750, WRKY51, AT3G21770,
AT4G37895, AT1G09520, BRU6, RLP22, GA3OX2, PDR2, AT3G28430, AT1G14686, SUMO5, ATG8G, GTF2H2, AT5G19240, AAE1, AT1G63950, MEE15, AT5G47480, AT5G57760, AT1G58235, PPa2, UMAMIT11, AT1G64120, FBP, AT3G51470, AT5G54865, AT4G10970,
MIR160a, AT3G26235, AT3G60150, AT2G30760, MRL1, STP14, ABCI17, AT5G66910, AT3G13040, AT1G68670, AtATG18a, AT2G34610, AT2G29320, AT2G36145, AT1G70430, AT2G39490, TBL30, AT3G58440, ALA3, CRK3, LOH2, PEX12, AT5G28620, AT5G39350, AT3G09010,
AT1G76580, AT4G11350, NUFIP, RBR1, AT1G80530, AT1G56085, AT5G06570, AT1G26799, MAPKKK6, ATSYTF, AT3G15240, AT3G50845, ABCG21, AT4G12710, BIP3, ORG1, AT2G33350, TBL42, CSLG3, AT4G19140, AT3G12370, AT5G22490, AT1G78910, AT1G27921, AT3G62422,
PDIL2-2, APG10, COPT2, AT4G27980, JAZ5, SDIR1, AT5G19390, PCAP1, PAP8, AT2G30270, AT2G43390, AT3G01860, EPC1, AT4G24805, AT5G19729, AT4G02320, AT3G27884, AT1G30630, MIR858a, EARLI1, AT1G22190, AT4G34630, AT4G30845, NAT12, AT4G03150,
RWP1, AT1G72410, TPPG, AT3G19274, AT1G74240, NIMIN1, AT4G14480, AT1G15120, AT3G25290, AT3G17370, J2, PP2-A8, mtLPD2, ABO3, EC1.2, CRT1b, AT5G26060, RBX1, AT4G27480, RMA2, AT3G24820, AT4G16470, AT2G43120, CNX3, AT2G41945,
AT4G13790, CYP71A15, AT5G61880, ALS3, MIR156h, MORF3, HSFA1D, AT3G50320, AT4G00085, FZL, AT3G25099, AT1G44940, AT1G67360, RHL2, CHR5, AT3G02370, AT4G20230, HDG3, AT3G51075, AT5G22780, PMAT2, THA2, AT1G67760, AT3G03410, AT4G08210,
CSD1, SYP41, SYP61, AT3G50650, AT1G53010, MIR164c, AT5G40945, SEN2, LTI78, scpl1, AT4G29200, AT1G31835, AT5G14011, ESL1, AT5G58575, AXS2, AT2G17350, 4CL1, NAC090, AT5G38200, CYP705A5, AT5G35100, AT1G56045, AT3G26860, AT5G48760,
AT2G20420, PKT4, AT3G01960, STR18, AT5G61040, TRFL7, AT4G18501, AT5G50345, AT5G45745, CYP71B12, AT3G51990, TPR3, AT1G73480, GIP1, AT2G47610, TRM15, NPQ7, AT3G07260, AT2G18193, AT1G72110, AtCaN2, AT3G45990, AT2G29360, ABCB28, WRKY22,
AT1G60640, AT4G30760, SHL1, YCF37, AT3G12545, CBF1, AT3G61930, AT2G39920, TCH2, UBC18, AT3G10510, KNAT4, AT4G37920, SNRNP-G, AT3G24190, AT4G29490, AT3G07910, WRKY67, AT3G10580, FUS9, AT3G45830, CPISCA, AT5G03400, AT5G64650, AT5G64910,
AT5G27290, AT4G05170, AT5G25530, AT2G29500, AT1G52347, AGL8, AT5G46295, RABA1c, PSBO2, AT4G28380, CYCP4;1, EXLA1, AT5G12040, DGR2, AT3G17940, COL2, AT1G55210, AT5G37474, AT3G05935, SPY, MLP165, AT2G23067, AT3G61290, AT3G24065, WIP2,
AT1G04700, SLAH4, AT4G03420, AT3G43250, AGL103, RANBP1, AT4G34140, AT3G21338, AT1G22440, AT5G64230, CPN60A, AT4G21460, AT5G65260, AT4G35710, AT3G11830, AT4G35130, SPPL2, AT3G61035, AT3G11070, AT5G54165, AT5G50230, AT1G15650, AT1G42480, B73, OEP16-1,
AT1G37000, AT5G01760, PYE, TIM10, AT1G32970, CRR3, AT2G26160, AT1G28135, AT2G40480, SQD1, MUR3, AT5G59740, AT5G18970, AT3G56140, AT4G28025, AT1G07990, AT3G58140, RLK, ABCC8, AT5G38005, EDR2, ROP9, BHLH92, AT3G03180, PROT2,
BAM2, ITPK1, AT1G04680, AT5G39120, MNS2, HDA15, AT3G52070, CYP704B1, AT1G56660, AT2G07200, BEE2, NET1C, LHCB2.2, UBP24, ACS9, SLD1, MYB30, RABA2c, AT3G55020, GH3.4, AT1G01660, AT3G11165, AT1G02660, AT5G61510, AT3G07600,
AT4G13992, AT1G48800, SAUR24, RAB1A, PIMT2, AT1G14205, SDC, ASY3, NET3B, AT1G67930, AT5G45630, LDL2, HAC5, AT5G64830, AT3G29010, RVE1, ATB' GAMMA, GAT1_2.1, WRKY62, AT3G11780, AT1G65486, AT5G02060, AT5G25420, AT5G07610, AT5G66790,
AT3G07500, SIB1, AT2G46550, AT2G39410, AT3G13800, HTB9, AT4G13030, AT5G01990, MIR416, AP3, AT1G27050, AT1G15260, UGT73B4, AT5G17850, PSAN, AT3G49460, AT3G56350, ML4, AT5G58520, AT3G02960, AT3G14030, AT3G20980, AT4G17215, AT5G19190, AT5G65120,
AT1G72390, AT1G78840, AT1G63290, AOC3, PMI2, AT3G63050, AT3G43431, DSPTP1, ERCC1, AT1G15270, AT3G07860, AT3G10750, AT3G30160, AT5G42591, AT4G17540, NBP35, DUF6, ATE1, AT1G13230, AT1G23830, AT2G14520, p24beta2, AT5G59760, AT1G79160, AT1G70900,
SYP73, AT2G25570, AT3G06070, AT5G38520, AT1G58310, AT2G44065, NACA2, AT2G36240, MYB5, CID6, AT1G30870, AT5G06670, ASL15, ANTR2, CPN60B, AT4G18860, AT1G24405, SNX2b, AT1G70960, HCF152, AT4G10500, AIRP2, AGD9, AT5G46970, AT3G27400,
GDCH, DJ1B, NAC047, AAE7, AT4G10940, AT1G73210, AT1G54740, AT5G63190, AT5G64180, SDG14, AT1G07030, AT5G16210, AT3G01572, ALDH2C4, AT4G36790, AT4G15080, AT1G52820, AT5G11930, AT1G06360, AT2G23960, AGL30, AT3G59150, AT1G23710, AT2G41750, DOF4.7,
AT1G73875, AT3G45220, AT1G56270, AT5G10590, AT5G46915, RCI3, ENO1, AT2G18520, UBC31, SBP2, AT4G08330, AT1G65720, AT-HSFA5, SNRK2.3, AT5G51110, PUR5, AT3G11560, AT1G35430, GCH, AT2G01422, AT4G20690, ETG1, AT3G02120, AT3G58280, AT3G53320,
AT1G17450, AT1G27420, AT2G34355, AT4G34090, SCL8, NDT1, IMD2, TEM1, AT2G30700, AT5G03010, RBP1, AT5G55135, AT5G39090, AT1G49330, AT5G08270, AT4G29390, AT3G12587, AT5G56800, AT1G22900, ABCG17, AT1G27550, AT1G21800, AT5G35380, GLX2-5, SHV3,
AT1G10390, AT4G34320, NF-YC9, AT4G02580, NF-YA5, AT1G18160, PMDH1, AT4G13760, AT4G19480, UNE11, AT5G53440, AT3G15550, AT1G11880, CTF18, AT5G20600, AT1G28660, AT1G07080, CLE27, AT5G56560, AT3G20200, TSC10B, AT5G64395, NF-YA7, CDF2, AT3G44430,
TOC132, PHT4;2, UNE18, UGT85A4, AT2G43240, AT3G28330, SEN1, AT2G47010, BOA, AT3G60730, AT3G23160, AT1G70280, AT4G29020, GRL, NFU5, AT3G17530, IAA19, AO, AT4G37030, BSK10, AT5G03820, ALG3, AT3G22410, AT3G27360, AT2G38010,
AT3G05770, AT2G29780, AT5G54145, DHS, BZO2H3, SEC61 BETA, FMO, AT2G43540, AT4G19190, WIP1, RPN12b, AT3G46280, IMPA-1, CRK2, AT4G34480, AT2G36695, HDA3, LCR12, RHA1B, AT2G31850, AT1G55230, AT1G75740, FEZ, ARP5, AT2G03300,
AT2G23790, AT1G55525, AT1G53410, NUDT2, AT4G29905, PEP7, AT1G26720, AT5G65305, AT5G55950, TRP1, HB17, AT3G15290, AT3G56390, AT2G02630, AT4G22285, AT5G47490, AT5G26620, AT4G35670, AT1G71910, AT5G11325, AT1G22750, AT5G07040, AT1G55070, MAF3, AT3G23260,
GLR2.2, AT2G36330, AT3G15115, UPL7, AT4G15430, AT3G46630, SETH1, MIR845b, AT4G31441, PFL, GSA2, AT1G73560, HB-8, AT4G36600, AT3G27250, AT3G16560, DJ1A, AT5G37650, SUO, AT1G28080, AT1G29060, AT1G72800, BRXL4, AT5G02520, ABCB3,
AT3G54510, AT1G49790, ADK2, NPY3, PIRL5, AT5G15030, TKPR2, AT4G13780, emb2386, AT1G02020, SPDS1, AT4G01870, AT3G16020, HST, AT1G22870, AT4G24140, STM, AT5G04750, SCRL7, DEG8, ASB1, AT1G48960, AT3G15220, AT3G01300, AT1G33700,
MYB23, AT3G15650, AT3G44740, SIEL, AT2G26882, BAS, INDH, AT5G49138, AUF1, AT4G21926, ACD2, AT4G26380, AT2G38823, AT3G55573, AT1G01225, AT4G32700, RFNR2, AT4G31510, AT1G04500, AT3G02070, AT1G67430, AT1G04420, AT3G11825, AT5G26990, AT5G11280,
AT5G61050, CPD, AT1G79740, ERF12, AT5G55180, GRP3S, UBP1A, AT2G04860, AT5G57010, AST91, AT3G22940, SSI2, AGL51, AT1G10340, BEN1, SCPL45, AT1G16560, AT1G12660, AT1G69890, AT4G13450, GH3.9, AT1G75150, AT1G19320, AT1G72510, AT5G05310,
AT4G00695, AT4G17612, AT5G24640, AT3G20690, UBC35, AT5G55855, AMT1;3, RTFL8, UMAMIT20, AT5G02811, AT3G23270, AT4G28181, AT4G29930, AT5G03310, PRA7, HAT2, DIN4, BPC1, ChiC, AT3G44180, TPS5, IRX14-L, AT4G36860, AT2G22610, ABCA4,
AT3G53400, AT3G01329

Regulon: TGA9 binding targets
Family: bZIP
Product: bZIP transcription factor family protein
GEO sample: GSM1925788
